ZNF99 (zinc finger protein 99)
Homo sapiens, ChEA3 tissue library, urinary

Content: genes co-expressed with the factor in samples of this tissue

Co-expressed genes (300):
CTRC, AL354828.1, BEND2, ZNF169, ZNF829, MORN3, SAG, GPR82, CRX, CA6, ZNF850, OPRD1, RP11-209M4.1, ZBTB8B, FRRS1L, CTD-2521M24.4, NLRP12, ZNF268, DMBT1L1, GOSR1, CIMIP5, OR7D2, DRAXIN, RPS6KA5, C5AR2,
RP11-2I17.1, ZNF273, ZNF843, AP4S1, ZNF568, ZNF835, MPLKIP, GDF5-AS1, TSLIG3C, DNAAF1, ZNF716, P2RX5-TAX1BP3, ZNF556, OTUD6A, FBXL18, IZUMO2, SPATA21, ZNF793, AL049794.1, FAM221A, ZNF382, FAM227A, ZNF90P3, ZNF70, BCAS4,
TCEANC2, ZNF724, ASB11, NEK5, UQCRHL, TMEM266, CIROZ, MKRN9P, CEACAM8, TCF23, AC105339.1, ADGRD2, RP11-270M14.1, PRR23C, MRPS17P1, ZIM3, ZNF674, TLCD2, SLC24A4, ZNF492, AC074019.2, SCAI, PCDHA9, ZNF8, CNBD2,
MTO1, LRRD1, RBM22P2, CIBAR1P2, PXMP4, RP11-286N22.8, ZBTB8A, C2orf81, SVOP, HINFP, PDE12, DNAJC5B, XPNPEP3, CCL16, C1orf167, CTD-3006G17.2, GFOD2, CD300LG, RP11-111M22.2, MDS2, PAAF1, ART3, RP11-586D19.1, ZNF765, PSPN,
CDHR4, WDR31, NKAP, MS4A10, MOGAT3, RP11-1016B18.1, NPFFR1, TMEM239, ZBTB3, ZNF483, PTGES3L, TERB1, ZNF26, RAD51D, ASB18, CSF2RA, SLC19A4P, EFCAB11, MYCBPAP, SPN, KIR3DX1, AC016712.1, USP8, C3orf62, UBXN2A,
ZBTB25, KCNA7, DNAL1, CNKSR3, HAMP, LRRC57, TAF8, FAAP24, KCNJ14, DAND5, RP3-499B10.3, GFI1B, ZC3H12D, CYP1A2, ZFP82, FBXO48, CA5A, FCAR, ZNF383, RP11-570L14.1, AC111200.2, RP11-346I3.2, METTL21A, DSTYK, BCL2L14,
HMGB1P8, SLC60A2, ETFBKMT, TRMT10B, CHST6, FCRL2, PDCD6IPP2, CCDC27, ZNF557, RNFT2, CHST12, FAM9C, RP11-428G5.7, RP11-444E17.6, PRR27, ZNF549, CFAP97D1, VENTXP4, RP11-809N15.3, HNRNPA1P54, A1BG, MTND2P12, SLC25A45, ABHD1, RP11-77H9.1,
GABPB2, MTND4P30, ATP1B4, HOATZ, TMEM192, SLC26A8, TBC1D27P, ZNF891, SPP2, RP11-307A17.2, IL12RB1, PRSS40A, ZNF665, RSPH10B2, CTB-134H23.3, PABIR3, LRTOMT, DNAH2, RP11-44F14.1, RP13-130D24.1, RNF115, CFAP107, IARS2P1, OR51E2, TCEANC,
GRM6, ZNF714, IRGQ, CASP16P, TSSC2, ZNF844, CEP43, STKLD1, ZNF20, SLC13A5, ZNF490, MTPAP, MPIG6B, KB-1980E6.2, ZNF713, GTF2IRD2, SSTR2, IZUMO1, DNAAF6, ZNF774, ZNF726, IBA57, SWSAP1, AKR1D1, AMD1P4,
P2RX4, ZNF329, ZNF431, RP11-339B9.1, PCDHA10, MTND1P10, SLC27A5, BNIP3P28, CNR2, FLJ42102, SLC5A5, TRUB2, DHODH, SPACA9, RP11-483G21.3, KCTD19, CACNA1A, ZNF766, RP11-617J18.1, AGO3, KRT42P, RP11-390M11.1, PRLHR, RP11-58E21.1, HEMK1,
GTF2IP11, INGX, KLHL33, USHBP1, OPA3, LETM2, AP006285.1, AP006285.2, THAP6, CTD-3105H18.14, AACS, ZDHHC24, KCNG4, DZANK1, TAS2R4, MSS51, ZNF506, BRDT, RP11-266L9.1, DNAJC24, LAT2, MEFV, GPR12, TRIM73, WDR97,
PRAM1, CTCFL, RBM28, SLC25A16, RP5-961K14.2, DFFB, RASGRP3, MPV17L, CYP2B7P, CTD-2547L16.3, MAPKAPK5, RPS6P20, RP5-859M6.1, CTC-539A10.7, C17orf75, AP1M1, RPP14, DRC8, SLC36A3, PLEKHD1, ZNF445, LA16C-431H6.6, ATP6V0A2, TRAPPC2, SCAND2P
